# increased liver triglyceride level

Organism: Rattus norvegicus
Source: Rat Genome Database, Mammalian Phenotype annotations

greater concentration of naturally occurring esters of three fatty acids and glycerol in the liver; triglycerides are widespread in adipose tissue, commonly circulate in the blood in the form of lipoproteins, and are involved in the process of bidirectional transference of adipose fat and blood glucose with the liver

Genes whose perturbation gives this phenotype (7):
- Glp1r (glucagon-like peptide 1 receptor): PMID:35618993
- Lep (leptin): PMID:23800849
- Atp7b (ATPase copper transporting beta): PMID:17303181
- Cyp2j4 (cytochrome P450, family 2, subfamily j, polypeptide 4): PMID:29656108
- Pparg (peroxisome proliferator-activated receptor gamma): PMID:27381370
- Ldlr (low density lipoprotein receptor): PMID:28469073
- Bscl2 (BSCL2 lipid droplet biogenesis associated, seipin): PMID:25934999

Identifier: MP:0009355
Synonyms: increased hepatic triglyceride level
Parent terms: is a increased triglyceride level; is a abnormal liver triglyceride level
